Set: PMC5400657 F1
Species: Homo sapiens
Database: Enrichr library PFOCR Pathways 2023
Study: PMC5400657
Set type: genes read from a pathway figure of a published paper
Resource: https://pfocr.wikipathways.org/

Genes (10):
ZEB1 ERBB4 ZEB2 CTNNA1 CD44 PIAS3 CREB1 MYC TCF7L2 BCL2
